Disease: PAI-1 polymorphism
Species: Homo sapiens
Database: DisGeNET, all sources
UMLS: C3160844
Class: Disease or Syndrome

Score 0.1 to 0.3 (1):
SERPINE1

Score below 0.1, mostly text-mined (9):
AGT, F2, CPB2, FGB, IL1A, IL1B, IL6, PLAT, TEK
